Compound: Aurin
Species: Homo sapiens
Database: DSigDB
Evidence: PubChem bioassay activity

Targets (26):
- MITF (melanocyte inducing transcription factor): AC50_uM 9.916 uM; AC50_uM 29.447 uM
- GFER (growth factor, augmenter of liver regeneration)
- NCOA3 (nuclear receptor coactivator 3)
- STK33 (serine/threonine kinase 33)
- PAFAH1B2 (platelet activating factor acetylhydrolase 1b catalytic subunit 2)
- EPAS1 (endothelial PAS domain protein 1)
- IL1B (interleukin 1 beta)
- ATXN2 (ataxin 2): Potency 15.8489 uM
- NCOA1 (nuclear receptor coactivator 1)
- NR5A2 (nuclear receptor subfamily 5 group A member 2)
- ATAD5 (ATPase family AAA domain containing 5): Potency 12.99 uM
- PLIN5 (perilipin 5)
- GLP1R (glucagon like peptide 1 receptor): Potency 5.6234 uM
- GMNN (geminin DNA replication inhibitor): Potency 6.5131 uM
- TDP1 (tyrosyl-DNA phosphodiesterase 1): Potency 2.3109 uM; Potency 5.1735 uM; Potency 5.8048 uM; Potency 9.2 uM
- IDH1 (isocitrate dehydrogenase (NADP(+)) 1): Potency 9.2 uM
- HPGD (15-hydroxyprostaglandin dehydrogenase): Potency 14.1254 uM
- NFE2L2 (NFE2 like bZIP transcription factor 2): Potency 12.9953 uM
- ABHD5 (abhydrolase domain containing 5, lysophosphatidic acid acyltransferase)
- HIF1A (hypoxia inducible factor 1 subunit alpha)
- HTR5A (5-hydroxytryptamine receptor 5A)
- VDR (vitamin D receptor): Potency 11.2202 uM; Potency 50.1187 uM
- MDM2 (MDM2 proto-oncogene)
- PAX8 (paired box 8): AC50_uM 8.81 uM
- CYP3A4 (cytochrome P450 family 3 subfamily A member 4): Potency 19.9526 uM
- MDM4 (MDM4 regulator of p53)
